# UDP-sugar diphosphatase activity

Organism: Rattus norvegicus
Source: Gene Ontology annotations
Aspect: molecular function
Evidence codes: IBA biological aspect of ancestor; IEA electronic annotation; ISO sequence orthology; ISS sequence or structural similarity

Catalysis of the reaction: UDP-sugar + H2O = UMP + sugar 1-phosphate.

Genes annotated directly (2):
- Nudt14 (nudix hydrolase 14): enables, IBA; IEA; ISO
- Nudt22 (nudix hydrolase 22): enables, ISS; ISS (has input UDP-alpha-D-glucose(2-); has input UDP-alpha-D-galactose(2-)); IEA; ISO

Identifier: GO:0008768
Parent terms: is a pyrophosphatase activity
